cell migration involved in vasculogenesis
Canis lupus familiaris, Gene Ontology annotations

The orderly movement of a cell from one site to another that will contribute to the differentiation of an endothelial cell that will form de novo blood vessels and tubes.

Identifier: GO:0035441
Parent terms: is a cell migration; part of vasculogenesis
Aspect: biological process
Evidence codes: IEA electronic annotation; ISS sequence or structural similarity

Genes annotated directly (1):
- PDGFRB (platelet derived growth factor receptor beta): involved in, IEA; ISS
